# VASCULAR ENDOTHELIAL GROWTH FACTOR LEVELS

Organism: Homo sapiens
Source: Enrichr library GWAS Catalog 2025
Set type: genes mapped to variants associated with a trait
Resource: https://www.ebi.ac.uk/gwas

Genes (13):
- JMJD1C (jumonji domain containing 1C)
- KCNV2 (potassium voltage-gated channel modifier subfamily V member 2)
- LRP12 (LDL receptor related protein 12)
- MEF2C (myocyte enhancer factor 2C)
- MRPL14 (mitochondrial ribosomal protein L14)
- MRPS18A (mitochondrial ribosomal protein S18A)
- PTGDR (prostaglandin D2 receptor)
- PTGR3 (prostaglandin reductase 3)
- STK32B (serine/threonine kinase 32B)
- VEGFA (vascular endothelial growth factor A)
- VLDLR (very low density lipoprotein receptor)
- ZFPM1 (zinc finger protein, FOG family member 1)
- ZFPM2 (zinc finger protein, FOG family member 2)
